MexZ iModulon
Pseudomonas aeruginosa PAO1, iModulonDB, dataset precise364

Regulator: MexZ
Function: Aminoglycoside resistance
Category: Defense Mechanisms
Overlap with the known regulon: precision 100%, recall 0%
Method: independent component analysis of an RNA expression compendium
Expression variance explained: 0.06%

Member genes:
- PA2017: hypothetical protein [Function unknown]
- PA2018: multidrug efflux protein [Intracellular trafficking, secretion, and vesicular transport]
- PA2019: multidrug efflux lipoprotein [Cell wall/membrane/envelope biogenesis]
- mexZ (PA2020): transcriptional regulator [Transcription]
- PA2021: hypothetical protein [Function unknown]
